Relations of Homo sapiens CHCHD5 in curated interaction databases, through Pathway Commons

CHCHD5 interacts with CCDC51 (BioGRID) [PMID 33961781]; CDSN (BioGRID) [PMID 33961781]; CHCHD2 (BioGRID) [PMID 33961781]; CHCHD4 (BioGRID) [PMID 33961781]; DDX39A (BioGRID) [PMID 32393512]; FUCA1 (IntAct/BioGRID) [PMID 28514442, 33961781]; GFER (BioGRID) [PMID 33961781]; HCCS (BioGRID) [PMID 33961781]; HNF4A (BIND) [PMID 14988562]; INCA1 (IntAct/BioGRID) [PMID 32296183]; KPRP (BioGRID) [PMID 33961781]; SUOX (BioGRID) [PMID 33961781]; TOP3B (BioGRID) [PMID 35748872].